Set: mir522
Organism: Homo sapiens
Source: Harmonizome dataset GeneRIF Biological Term Annotations
Set type: biological term
Association: gene-biological term associations from literature-supported statements describing functions of genes
Measurement: association by literature curation
microRNA 522. microRNAs (miRNAs) are short (20-24 nt) non-coding RNAs that are involved in post-transcriptional regulation of gene expression in multicellular organisms by affecting both the stability and translation of mRNAs. miRNAs are transcribed by RNA polymerase II as part of capped and polyadenylated primary transcripts (pri-miRNAs) that can be either protein-coding or non-coding. The primary transcript is cleaved by the Drosha ribonuclease III enzyme to produce an approximately 70-nt stem-loop precursor miRNA (pre-miRNA), which is further cleaved by the cytoplasmic Dicer ribonuclease to generate the mature miRNA and antisense miRNA star (miRNA*) products. The mature miRNA is incorporated into a RNA-induced silencing complex (RISC), which recognizes target mRNAs through imperfect base pairing with the miRNA and most commonly results in translational inhibition or destabilization of the target mRNA. The RefSeq represents the predicted microRNA stem-loop. [provided by RefSeq, Sep 2009] (NCBI Entrez Gene Database, 574495)

Genes (2):
- MIR522 (microRNA 522)
- PLIN4 (perilipin 4)
